Organism: Homo sapiens
Source: Harmonizome
Protein domains predicted for gene products based on sequence similarity to known domain signatures

## Distrobrevin
Genes: DTNA, DTNB

## Desmoglein
Genes: DSG1, DSG2, DSG3, DSG4

## Protein FAM78
Genes: FAM78A, FAM78B

## Perilipin
Genes: PLIN1, PLIN2, PLIN3, PLIN4, PLIN5

## Membralin
Genes: TMEM259

## Protein RCC2
Genes: RCC2

## FAM3
Genes: FAM3A, FAM3B, FAM3C, FAM3D

## DAN
Genes: CER1, DAND5, GREM1, GREM2, MICOS10-NBL1

## Midasin
Genes: MDN1

## Necdin
Genes: NDN

## FAM76A
family with sequence similarity 76, member A.  (NCBI Entrez Gene Database, 199870)
Genes: FAM76A

## Equatorin
Genes: EQTN

## NMD3
NMD3 ribosome export adaptor. Ribosomes are composed of 60S and 40S subunits that are assembled in the nucleolus and exported to the cytoplasm through nuclear pore complexes in the nuclear envelope. NMD3 is an adaptor for 60S subunit export via the CRM1 (XPO1; MIM 602559) pathway (Trotta et al., 2003 [PubMed 12773398]).[supplied by OMIM, Mar 2008] (NCBI Entrez Gene Database, 51068)
Genes: NMD3

## DBP10CT
Genes: DDX54

## Tropoelastin
Genes: ELN

## BSD
Genes: BSDC1, GTF2H1, SYAP1

## Pecanex
Genes: PCNX1, PCNX2, PCNX3, PCNX4

## Osteocrin
Genes: OSTN

## Noggin
Genes: NOG

## Bud13
BUD13 homolog (S. cerevisiae).  (NCBI Entrez Gene Database, 84811)
Genes: BUD13

## Apc13p
Genes: ANAPC13

## Calumenin
Genes: CALU

## ATP11
Genes: ATPAF1

## Protein FAM72
Genes: RUMY1, RUMY2, RUMY3, RUMY4

## Adseverin
Genes: SCIN

## Cornichon
Genes: CNIH1, CNIH2, CNIH3, CNIH4

## FAM60A
family with sequence similarity 60, member A.  (NCBI Entrez Gene Database, 58516)
Genes: SINHCAF

## RDD
Genes: FAM8A1

## Apyrase
Genes: CANT1

## RCSD
Genes: RCSD1


Collection: InterPro Predicted Protein Domain Annotations
